Organism: Homo sapiens
Source: Enrichr library Jensen TISSUES
Set type: genes or proteins expressed in a tissue or cell type
Resource: http://tissues.jensenlab.org/

Genes (36):
- ABTB2 (ankyrin repeat and BTB domain containing 2)
- AIG1 (androgen induced 1)
- ATG9A (autophagy related 9A)
- B4DLE8
- CACUL1 (CDK2 associated cullin domain 1)
- CLRN3 (clarin 3)
- CRYBG3 (crystallin beta-gamma domain containing 3)
- CS (citrate synthase)
- E2F3 (E2F transcription factor 3)
- EFR3A (EFR3 homolog A)
- FAM156A (family with sequence similarity 156 member A)
- FAM156B (family with sequence similarity 156 member B)
- FCGRT (Fc gamma receptor and transporter)
- GSDMB (gasdermin B)
- HEATR6 (HEAT repeat containing 6)
- HKDC1 (hexokinase domain containing 1)
- INTS8 (integrator complex subunit 8)
- KLHL24 (kelch like family member 24)
- LARP1B (La ribonucleoprotein 1B)
- MCMDC2 (minichromosome maintenance domain containing 2)
- MCRS1 (microspherule protein 1)
- MGLL (monoglyceride lipase)
- MSL1 (MSL complex subunit 1)
- NFKB1 (nuclear factor kappa B subunit 1)
- PAXIP1 (PAX interacting protein 1)
- PLCL1 (phospholipase C like 1 (inactive))
- RNF40 (ring finger protein 40)
- SDAD1 (SDA1 domain containing 1)
- SLC35E1 (solute carrier family 35 member E1)
- ST7L (suppression of tumorigenicity 7 like)
- TICRR (TOPBP1 interacting checkpoint and replication regulator)
- TMC5 (transmembrane channel like 5)
- TPD52 (tumor protein D52)
- VAV2 (vav guanine nucleotide exchange factor 2)
- ZNF28 (zinc finger protein 28)
- ZZZ3 (zinc finger ZZ-type containing 3)

Set: Rectal_cancer_cell
